Set: ATF1
Species: Homo sapiens
Database: Enrichr library Transcription Factor PPIs
Set type: proteins that physically interact with the named protein or belong to its complex

Genes (32):
- RPS6KA4 (ribosomal protein S6 kinase A4)
- GABPB1 (GA binding protein transcription factor subunit beta 1)
- CAMK2A (calcium/calmodulin dependent protein kinase II alpha)
- ACO2 (aconitase 2)
- CSNK2A1 (casein kinase 2 alpha 1)
- CSNK2B (casein kinase 2 beta)
- SPI1 (Spi-1 proto-oncogene)
- CDK3 (cyclin dependent kinase 3)
- RPS6KA5 (ribosomal protein S6 kinase A5)
- UBC (ubiquitin C)
- CREB1 (cAMP responsive element binding protein 1)
- EDF1 (endothelial differentiation related factor 1)
- FOSL2 (FOS like 2, AP-1 transcription factor subunit)
- TTI1 (TELO2 interacting protein 1)
- CREBBP (CREB binding lysine acetyltransferase)
- DPH1 (diphthamide biosynthesis 1)
- CAMK1 (calcium/calmodulin dependent protein kinase I)
- CSNK1A1 (casein kinase 1 alpha 1)
- CREM (cAMP responsive element modulator)
- AGO1 (argonaute RISC component 1)
- SRA1 (steroid receptor RNA activator 1)
- CSNK2A2 (casein kinase 2 alpha 2)
- CAMK2G (calcium/calmodulin dependent protein kinase II gamma)
- SLI1 (Specific language impairment QTL, 1)
- GABPA (GA binding protein transcription factor subunit alpha)
- JUN (Jun proto-oncogene, AP-1 transcription factor subunit)
- ATF2 (activating transcription factor 2)
- PRKACA (protein kinase cAMP-activated catalytic subunit alpha)
- GPT2 (glutamic--pyruvic transaminase 2)
- ESR1 (estrogen receptor 1)
- BRCA1 (BRCA1 DNA repair associated)
- HNF1B (HNF1 homeobox B)
